GO term: aspartate kinase activity
Species: Candidozyma auris
Database: Gene Ontology annotations
Description: Catalysis of the reaction: L-aspartate + ATP = 4-phospho-L-aspartate + ADP + H+.
Identifier: GO:0004072
Parent terms: is a phosphotransferase activity, carboxyl group as acceptor; is a amino acid kinase activity
Aspect: molecular function
Evidence codes: IEA electronic annotation

Genes annotated directly (2):
- B9J08_000055: enables, IEA
- CJI97_003292: enables, IEA
